asparagine synthase (glutamine-hydrolyzing) activity
Dictyostelium discoideum, Gene Ontology annotations

Catalysis of the reaction: ATP + L-aspartate + L-glutamine = AMP + diphosphate + L-asparagine + L-glutamate.

Identifier: GO:0004066
Parent terms: is a carbon-nitrogen ligase activity, with glutamine as amido-N-donor
Aspect: molecular function
Evidence codes: IBA biological aspect of ancestor; IEA electronic annotation; ISS sequence or structural similarity

Genes annotated directly (2):
- asns (asparagine synthetase): enables, IEA; ISS; IBA
- asnB (asparagine synthetase): enables, IEA
